thiamine transmembrane transporter activity
Gallus gallus, Gene Ontology annotations

Enables the transfer of thiamine from one side of a membrane to the other. Thiamine is vitamin B1, a water soluble vitamin present in fresh vegetables and meats, especially liver.

Identifier: GO:0015234
Synonyms: thiamin permease activity; thiamin transmembrane transporter activity; thiamine permease activity; vitamin B1 transporter activity
Parent terms: is a vitamin transmembrane transporter activity; is a azole transmembrane transporter activity; is a sulfur compound transmembrane transporter activity
Child terms with annotated genes: thiamine pyrophosphate transmembrane transporter activity (1)
Aspect: molecular function
Evidence codes: IBA biological aspect of ancestor; IEA electronic annotation

Genes annotated directly (3):
- SLC19A2 (solute carrier family 19 member 2): enables, IBA; IEA
- SLC19A3 (solute carrier family 19 member 3): enables, IBA
- THT2L (thiamine transporter 2-like): enables, IBA

Further genes annotated to more specific terms (1):
SLC25A19
